Organism: Aspergillus nidulans FGSC A4
Source: Gene Ontology annotations
Aspect: molecular function
Evidence codes: IBA biological aspect of ancestor; IEA electronic annotation

Genes annotated directly (1):
- ANIA_02261: enables, IBA; IEA

GO term: CDP-diacylglycerol-glycerol-3-phosphate 3-phosphatidyltransferase activity
Catalysis of the reaction: sn-glycerol 3-phosphate + CDP-diacylglycerol = 3-(3-sn-phosphatidyl)-sn-glycerol 1-phosphate + CMP + H+.
Identifier: GO:0008444
Parent terms: is a CDP-alcohol phosphatidyltransferase activity
